Organism: Homo sapiens
Source: ChEA3, ARCHS4 co-expression library
Content: the 300 genes whose expression follows the factor's most closely across public RNA-seq samples

Co-expressed genes (300):
QSOX1, FBLN1, FOXF1, LTBP4, DCN, NPHS2, MFAP4, EMILIN1, KANK2, BDKRB2, MRGPRF, ADGRA2, CYBRD1, ADAMTS8, C1R, IGFBP5, C1S, MMP2, VASN, GDF10, PODN, MYLK, PDE5A, CD248, EPAS1,
PCDH18, HLA-V, MC2R, FBLN5, KDELR1, CHRM2, EFEMP2, TRAM2, MXRA8, MECOM, C7, JCAD, CCDC80, LTBP1, LPAR1, COL6A3, NID2, SVEP1, PDGFRB, LAMB1, MROH7, DDR2, RECK, NBL1, TWSG1,
CUBN, IL1R1, EXT1, GREM1, GAS6, NUPR1, PAMR1, EHD2, PXDN, CDH11, BNC2, BTBD19, COL6A1, TIMP2, FOXL1, COL6A2, CYGB, TRPA1, PARVA, PLPP3, FGF7, IGFBP4, CREB3L1, LAMA4, LAMA2,
CEMIP, PCOLCE, RPS6KA2, LTBP2, POU2AF1, HOXB13, DKK3, NDP, LRRC17, ZNF585B, ADAM33, LOXL1, DLC1, CLMP, ADAMTS1, EVC, NID1, MYL9, FSTL1, ADGRD1, KIRREL1, CCDC68, SLC34A1, OSR1, PTK7,
SLIT3, HEG1, TBX5, FBN1, ADGRF2P, SOD3, CCL11, COL14A1, SORBS3, NPHS1, SH3PXD2A, BDKRB1, NFIX, AGER, USP17L9P, BGN, P4HA2, IL6ST, SCN7A, PRELP, TNS2, PALM2AKAP2, PDE10A, TSPAN9, CTHRC1,
TWIST2, RBM47, IRAG1, PGM5, CDC42EP5, TGFB1I1, CLIC5, ANTXR1, FBLN2, MRC2, GALNT5, TPM4, TMEM119, ZNF469, PALLD, ADH1B, PPIAL4G, TNFRSF11B, GRK5, FZD1, ANGPTL2, IGFBP7, CYS1, HSPB6, TMTC1,
PTGIS, COL12A1, SNAI2, GPX8, HOXB3, PEAK1, LAMC1, PKNOX2, NAV3, TAGLN, OSR2, MYLK3, HGF, TRHDE, ITGA1, H6PD, TPM2, CCBE1, PCDHGB5, CAVIN1, FMOD, LRP1, ITGA8, SYDE1, ARHGEF17,
PRSS12, WNT2, BORCS8, TNS1, LAMB2, TMEM100, COL1A2, SSC5D, CKAP4, CDH16, SERPINH1, SCARF2, CCDC13, SEPTIN7P2, PHLDB1, GNA11, COL16A1, LBH, SEPTIN11, COL1A1, ACVRL1, RBMS2, DAB2, RRBP1, ADAMTS15,
LTBP3, TBC1D2B, CCN2, FGF5, PAX2, LGALS1, IGFBP6, IGSF9, COL3A1, RASL12, COL4A2, SERPING1, KDELR3, NFATC4, ZCCHC24, CAVIN3, LRRC32, ENPEP, FMO2, COPZ2, CALD1, EMP2, TEAD3, TBX4, FAT4,
PTH1R, REXO1L2P, PRDM6, LOX, FILIP1L, TBX3, TFPI2, FAM114A1, RRAS, TRIOBP, TIMP3, HEPH, NHERF2, TARM1, MYO1C, FAM9A, MST1L, ABL1, NDNF, INHBA, CTSK, CALU, ARSJ, AGTR2, COL15A1,
PKDCC, TEK, NR2F2, IGHVII-31-1, SPARC, MFGE8, VEGFC, FREM1, SRPX, OLFML1, SLC5A12, PLAC9, SLC12A4, ECM1, GNG12, HOXB6, OAF, ZBTB47, PTPN21, RBMS3, BMP1, CLCA1, LRRN4CL, CD151, RAI14,
SELENOP, EPB41L2, ATP8B1, IGHV3-32, FHL2, CSRP1, FKBP10, SNX33, RTKN2, CD81, A2M, ADCY6, RAB11FIP5, TNS3, LMOD1, TGFBR2, AGO2, XPNPEP2, SH3D19, EDNRA, SMTN, ACE, GLT8D2, PLA2G2A, COL4A4

Transcription factor: TCF21 (transcription factor 21)
